GO term: cardiac right ventricle formation
Species: Sus scrofa
Database: Gene Ontology annotations
Description: The developmental process pertaining to the initial formation of a right cardiac ventricle from unspecified parts.
Identifier: GO:0003219
Parent terms: is a cardiac ventricle formation; part of cardiac right ventricle morphogenesis
Aspect: biological process
Evidence codes: IEA electronic annotation

Genes annotated directly (2):
- HAND1 (heart and neural crest derivatives expressed 1): involved in, IEA
- HAND2 (heart and neural crest derivatives expressed 2): involved in, IEA
